Gatifloxacin
Homo sapiens, DSigDB

Evidence: text mining of abstracts

Genes named with it (3):
- KSR1 (kinase suppressor of ras 1): PMID 21722249, 20499531, 21975746, 21897707, 24068284
- SLC9A6 (solute carrier family 9 member A6): PMID 21764484, 21481984, 23806703, 24487189, 20874668, 24510081
- INS (insulin): PMID 20068268, 20674567, 23200776, 23302634, 24284031
